normal DNA polymerase processivity factor activity
Schizosaccharomyces pombe, PomBase single-locus phenotype annotations

A molecular function phenotype in which the rate and occurrence of DNA polymerase processivity factor activity are normal (i.e. indistinguishable from wild type).

Identifier: FYPO:0004501
Parent terms: is a normal molecular function; is a binding phenotype

Genes whose perturbation gives this phenotype (1):
- pcn1 (DNA polymerase delta processivity factor): pcn1-4 (amino_acid_mutation, Not assayed or wild type, Enzyme assay data) PMID:8663159
